GO term: mitophagy
Species: Danio rerio
Database: Gene Ontology annotations
Description: The selective autophagy process in which a mitochondrion is degraded by macroautophagy.
Identifier: GO:0000423
Synonyms: macromitophagy
Parent terms: is a autophagy of mitochondrion; is a macroautophagy
Aspect: biological process
Evidence codes: IBA biological aspect of ancestor; IDA direct assay; IEA electronic annotation; IMP mutant phenotype; ISS sequence or structural similarity

Genes annotated directly (6):
- atg4b (autophagy related 4B, cysteine peptidase): involved in, ISS; IBA
- atg7 (ATG7 autophagy related 7 homolog (S. cerevisiae)): acts upstream of or within, IMP PMID:26929344
- nipsnap1 (nipsnap homolog 1 (C. elegans)): involved in, IDA PMID:30982665; IBA; IEA
- nipsnap2 (nipsnap homolog 2): involved in, ISS; IBA; IEA
- nipsnap3a (nipsnap homolog 3A (C. elegans)): involved in, IBA; IEA
- rimoc1 (rab7a interacting mon1-ccz1 complex subunit 1): involved in, IEA; ISS

Genes annotated directly: involved in, IBA (14):
ambra1a ambra1b atg13 atg14 atg4da atg5 atg9b becn1 bnip3 bnip4 gabarapa si:ch211-212k18.15 snx30 snx7
